WAY-627168
Homo sapiens, Probes & Drugs

Targets (13):
- MAPT (microtubule associated protein tau): biochemical pActivity 4.65
- KMT2A (lysine methyltransferase 2A): biochemical pActivity 4.9
- RORC (RAR related orphan receptor C): biochemical pActivity 4.95
- MEN1 (menin 1): biochemical pActivity 4.9
- SCARB1 (scavenger receptor class B member 1): biochemical pActivity 4.67
- CYP3A4 (cytochrome P450 family 3 subfamily A member 4): biochemical pActivity 4.95
- CYP2C9 (cytochrome P450 family 2 subfamily C member 9): biochemical pActivity 5.4
- CYP1A2 (cytochrome P450 family 1 subfamily A member 2): biochemical pActivity 5.8
- CYP2C19 (cytochrome P450 family 2 subfamily C member 19): biochemical pActivity 4.8
- GAA (alpha glucosidase): biochemical pActivity 4.45
- KDM4E (lysine demethylase 4E): biochemical pActivity 4.5
- ALDH1A1 (aldehyde dehydrogenase 1 family member A1): biochemical pActivity 4.55
- HPGD (15-hydroxyprostaglandin dehydrogenase): biochemical pActivity 4.8
